Organism: Homo sapiens
Source: miEAA, SM2miR mature

microRNAs (73):
- hsa-miR-125a-5p
- hsa-miR-133b
- hsa-miR-148b-3p
- hsa-miR-124-3p
- hsa-miR-144-3p
- hsa-miR-212-3p
- hsa-miR-149-5p
- hsa-miR-146b-5p
- hsa-miR-221-3p
- hsa-miR-181d-5p
- hsa-miR-1-3p
- hsa-miR-193a-5p
- hsa-let-7f-5p
- hsa-miR-96-5p
- hsa-miR-181a-5p
- hsa-miR-363-3p
- hsa-miR-27b-3p
- hsa-miR-491-5p
- hsa-miR-215-5p
- hsa-miR-222-5p
- hsa-miR-125b-5p
- hsa-miR-29a-3p
- hsa-miR-128-3p
- hsa-miR-24-3p
- hsa-miR-10b-5p
- hsa-miR-378a-3p
- hsa-miR-18a-5p
- hsa-miR-98-5p
- hsa-miR-22-3p
- hsa-miR-30a-5p
- hsa-miR-335-5p
- hsa-miR-203a-3p
- hsa-miR-132-3p
- hsa-miR-34a-5p
- hsa-miR-150-5p
- hsa-miR-21-5p
- hsa-miR-210-3p
- hsa-miR-27a-3p
- hsa-miR-181b-5p
- hsa-miR-7-5p
- hsa-miR-218-5p
- hsa-miR-214-3p
- hsa-miR-140-5p
- hsa-miR-30c-5p
- hsa-miR-32-5p
- hsa-miR-191-5p
- hsa-miR-9-5p
- hsa-miR-199a-3p
- hsa-miR-34c-5p
- hsa-miR-23b-3p
- hsa-miR-184
- hsa-miR-222-3p
- hsa-miR-196a-5p
- hsa-miR-126-3p
- hsa-miR-10a-5p
- hsa-miR-17-5p
- hsa-miR-16-5p
- hsa-miR-122-5p
- hsa-let-7a-5p
- hsa-miR-100-5p
- hsa-miR-181c-5p
- hsa-miR-372-3p
- hsa-miR-20b-5p
- hsa-miR-193b-3p
- hsa-miR-143-3p
- hsa-miR-148a-3p
- hsa-let-7d-5p
- hsa-miR-19a-3p
- hsa-miR-183-5p
- hsa-miR-155-5p
- hsa-let-7g-5p
- hsa-miR-200c-3p
- hsa-miR-146a-5p

microRNA set: Arsenic trioxide
